# Pierpont syndrome

Organism: Drosophila melanogaster
Source: Alliance of Genome Resources disease annotations
Evidence codes: IEA electronic annotation

An autosomal dominant intellectual developmental disorder that is characterized by distinctive facial characteristics, especially when smiling, plantar fat pads, and other limb anomalies and that has material basis in heterozygous mutation in the TBL1XR1 gene on chromosome 3q26.

Associated genes (1):
- ebi (ebi): implicated via orthology, IEA based on TBL1XR1 (Hsa), Tbl1xr1 (Mmu)

Identifier: DOID:0081362
Synonyms: Plantar lipomatosis-facial dysmorphism-developmental delay syndrome; Plantar lipomatosis, unusual facies, and developmental delay; Plantar lipomatosis-unusual facies-developmental delay syndrome; PRPTS
Parent terms: is a autosomal dominant intellectual developmental disorder; is a syndrome; is a lipomatosis; is a Facies; is a Developmental Disabilities
